Organism: Homo sapiens
Source: Harmonizome dataset PhosphoSitePlus Substrates of Kinases
Set type: kinase
Association: substrate-kinase associations from low-throughput or high-throughput phosphoproteomics data
Measurement: association by data aggregation

Genes (1):
- MAPK7 (mitogen-activated protein kinase 7)

Gene list: MAP2K5
mitogen-activated protein kinase kinase 5. The protein encoded by this gene is a dual specificity protein kinase that belongs to the MAP kinase kinase family. This kinase specifically interacts with and activates MAPK7/ERK5. This kinase itself can be phosphorylated and activated by MAP3K3/MEKK3, as well as by atypical protein kinase C isoforms (aPKCs). The signal cascade mediated by this kinase is involved in growth factor stimulated cell proliferation and muscle cell differentiation. Three alternatively spliced transcript variants of this gene encoding distinct isoforms have been described. [provided by RefSeq, May 2011] (NCBI Entrez Gene Database, 5607)
Link: http://www.ncbi.nlm.nih.gov/gene/5607
